Creb1 (cAMP responsive element binding protein 1) (part 3 of 5)
Mus musculus, UniBind robust binding sites

Method: ChIP-seq peaks with a well-placed motif match, within 1000 bases of a transcription start site; from most of the collection's experiments

Genes with a site, most supported first, continued:
Kdg4 Mast4 Trappc13 Trim23 Shld3 4833420G17Rik Tcstv6a Ngly1 Ube2e1 ENSMUSG00000099966 Pofut4 Ap3m1 Zcchc24 Nek4 Gnpnat1 ENSMUSG00000115100 Gm18811 Mrpl52 Slc22a17 Gm23596 Irf9 2410022M11Rik Neil2 Kif13b Clu
Tnfrsf10b Ccdc122 Lacc1 Vwa8 Cln5 Dzip1 Gm20957 ENSMUSG00000068964 ENSMUSG00000115715 Rrm2b ENSMUSG00000115249 2310043O21Rik Atp6v1c1 Lrp12 Samd12 Slc45a4 Ly6e ENSMUSG00000099034 Grina Slc39a4 Rpl8 Polr2f 1700088E04Rik Enthd1 Rangap1
Ttll1 Ppara Yaf2 Prickle1 Bcdin3d Gm49494 Letmd1 ENSMUSG00000097827 Smagp Zfp385a ENSMUSG00000005983 Ift38 ENSMUSG00000103481 Vasn Pmm2 Tmem186 ENSMUSG00000076258 Ercc4 Tmem41a Gm49582 AU015336 Heg1 Riox2 Gm32865 Rwdd2b
Bach1 A930006K02Rik Gm49626 Gm49625 Prdm15 3300005D01Rik Ezr ENSMUSG00000023809 Cep43 Zfp944 Zfp758 Elob Prss30 ENSMUSG00000118107 Gm50275 Fkbp5 Srpk1 Akap8 Adamts10 Rgl2 Hsd17b8 Ppt2 Gm20460 1110038B12Rik Gm25744
Gm22589 Runx2 Rpl7l1 Sema6b Dus3l Washc1 Rab12 Fam98a Heatr5b Gpatch11 Srsf7 Ttc39d Arhgef33 Gm10190 Kif5b ENSMUSG00000117519 Mir1893 Gm28529 Gm18763 Colec12 Npc1 Dsg2 Tpgs2 AW554918 Ammecr1l
Polr2d Gm26533 Sft2d3 Bin1 ENSMUSG00000097413 Hars1 Hars2 Trim36 ENSMUSG00000103616 Fem1c Hsd17b4 Cep120 Csnk1g3 Gramd2b ENSMUSG00000114210 Oacyl ENSMUSG00000076229 ENSMUSG00000117754 Ark2n ENSMUSG00000056682 Ptgr3 Tesmin Tcirg1 A930001C03Rik Mrpl11
Eif1ad Banf1 ENSMUSG00000098974 Syvn1 Nrxn2 Gm14965 Ttc9c Bscl2 Tmem216 Ddb1 Tkfc Gm50310 Jak2 ENSMUSG00000114443 Papss2 Atad1 Pdlim1 Zfp518a Mir8092 Pyroxd2 Hif1an Lzts2 Gbf1 Cnnm2 Taf5
Sh3pxd2a Zdhhc6 Vti1a Gfra1 Eno4 Frmd4a Sec61a2 ENSMUSG00000085818 Fbh1 Pter Commd3 4930447M23Rik Tprn Rabl6 Qsox2 Snhg7os Brd3os Brd3 Ttf1 Gle1 Dync2i2 Ass1 Abl1 Pip5kl1 ENSMUSG00000075405
Cdk9 Mir2861 Mir3960 Strbp Golga1 ENSMUSG00000098367 ENSMUSG00000099117 Gpd2 ENSMUSG00000054181 Upp2 Cers6 Atf2 Cwc22 Dnajc10 Kbtbd4 Ndufs3 Phf21a Qser1 Elp4 Immp1l Slc12a6 ENSMUSG00000096764 Spred1 Map1a Ppip5k1
Sord Cep152 Morrbid Mertk Dnaaf9 Cenpb Pank2 Slc23a2 Gm14051 Macrod2 Kif16b Rrbp1 Zfp133-ps ENSMUSG00000001768 Kiz Napb Fkbp1a ENSMUSG00000087433 Commd7 Itch Manbal Snhg17 Actr5 Mybl2 Tox2
ENSMUSG00000085274 ENSMUSG00000087684 Pmepa1 Pmepa1os Ctsz Gm14325 Adrm1 Slco4a1 Hey1 Mir3092 Zfp267 ENSMUSG00000106553 Trim59 Tmem131l Nes Gpatch4 Zbtb7b S100a6 S100a11 Gm25199 Ptpn22 Magi3 Wdr47 Vav3 Bcar3
Ank2 Tifa Fam241a Mcub Ube2d3 4930539J05Rik Lamtor3 Gm43689 Gbp3 Kyat3 Miga1 Acadm Lrriq3 Fpgt Tmem68 Tgs1 Cfap418 ENSMUSG00000106355 Dpy19l4 Rad54b Fam219a Dnai1 Fam221b Tmem8b Xpa
ENSMUSG00000098518 Akna Tnfsf15 Tlr4 Gm49891 Elavl2 Fggy Cyp2j6 ENSMUSG00000085710 Itgb3bp Pgm1 Scp2 Zfyve9 Eps15 Cdkn2c Cmpk1 Akr1a1 Dynlt4 Btbd19 ENSMUSG00000096280 Cdc20 P3h1 Ppt1 Mrps15 Ccdc28b
Txlna Fabp3 ENSMUSG00000073752 Rab42 Nr0b2 Tmem50a Gale E2f2 Asap3 Sdhb Fblim1 Efhd2 Gm29367 Tnfrsf1b Slc45a1 Plekhn1 Akap9 Sri Gm29254 Fgl2 Hycc1 Gm43611 Rbm33 Ywhah Tbc1d14
Gm43184 Tapt1 Gm42984 Ncapg 1600023N17Rik Dhx15 9230114K14Rik Tbc1d1 Rbm47 Atp8a1 Gm5108 Nipal1 ENSMUSG00000072852 ENSMUSG00000088742 Wdfy3 ENSMUSG00000106492 ENSMUSG00000105826 A430073D23Rik Gltp Git2 Gm9936 Rnf10 Suds3 ENSMUSG00000086047 Tbx3
Rasal1 Gm15749 Aldh2 Gm42879 Sh2b3 Pptc7 Clip1 Gm43797 Stx2 Nipsnap2 Rfc2 Mospd3 ENSMUSG00000105408 Gpr146 Lfng Gm43703 Spdye4b Rbak Ints15 Gm42501 Kdelr2 Gm20635 Smurf1 Hsph1 N4bp2l2
Ica1 Capza2 Tmem209 Ssmem1 Nup205 Kdm7a Gm49041 Mkrn1 Gm10244 Gm38294 Cul1 ENSMUSG00000052241 Zfp956 Repin1 Gm44965 Skap2 Gm44077 Nod1 Thnsl2 Kdm3a Immt Gm44771 Capg Mthfd2 Gm43890
Rpn1 Gata2 Txnrd3 Zxdc Crbn Lmcd1 Mtmr14 Tada3 Arpc4 Irak2 H1f8 Kdm5a Pex5 Foxm1 Klra2 Smim10l1 Cdkn1b Ddx47 Gm44086 Ergic2 4732416N19Rik Cacng7 Rdh13 Tmem238 Zfp954
Gm44697 Rps5 Dmpk ENSMUSG00000097266 Apoc2 Pvr ENSMUSG00000090075 Zfp109 ENSMUSG00000097215 Arhgef1 Pafah1b3 ENSMUSG00000084974 Numbl Shkbp1 Blvrb Ggn Tbcb Polr2i Proser3 Mir9769 Hspb6 Kctd15 Cebpa Gm45091 Ankrd27
Rgs9bp Zfp507 E130304I02Rik Zfp141 Atf5 ENSMUSG00000074141 Nup62 Pnkp Ppfia3 Mtag2 Gm45619 Spty2d1 Gm32031 Prmt3 Cyfip1 E030018B13Rik Mtmr10 Gm45212 Mphosph10 Mcee Chd2 Sema4b Gm15880 Btbd1 Mesd
Gm49493 Tmem135 Eed E230029C05Rik Pcf11 Rsf1 Aamdc Tsku Thap12 ENSMUSG00000086477 Arrb1 Trim30a Trim30d Arl6ip1 Cog7 Gm44987 Sez6l2 Asphd1 Kif22 Fbxl19 Gm32816 Pstk 9430038I01Rik Zfp941 Bet1l
Ric8a Ifitm3 Hras Lrrc56 Pnpla2 Chid1 Phlda2 Fadd Efnb2 Lamp1 Tfdp1 Rasa3 Tdrp Gins4 Adam9 Rbpms Cldn23 Lonrf1 Fgf20 Mir7666 Palld Borcs8 Rfxank ENSMUSG00000079033 Isyna1
Mast3 Ushbp1 Jak3 Zfp961 Gm8077 Syce2 Hook2 Wdr83 Wdr83os Cnep1r1 Gm45640 Rbl2 Cx3cl1 Adgrg1 Dync1li2 ENSMUSG00000110630 Phaf1 Gse1 Piezo1 Spg7 Disc1 Msantd4 Sesn3 Olfm2 Dock6
Eepd1 Zbtb44 Tbrg1 Gm47204 Pts Gm47077 Scamp5 Arid3b Nptn 2300009A05Rik Gm16759 Smad6 Plekho2 Herc1 Anxa2 4930509E16Rik Cox7a2 Phip Sh3bgrl2 Rwdd2a Atr 1700065D16Rik Rasa2 Ppp2r3a Nudt16
Mon1a Rnf123 Nicn1 Gpx1 Gm37401 Slc25a20 Trex1 Scap Fbxl2 4930520O04Rik Sec22c Gm2774 Plp2 Rpgr Ndufb11 Rbm10 Araf Pgrmc1 Ndufa1 Rnf113a1 Elf4 Phf6 Hprt1 Pabir2 Mtm1
Mtmr1 Gdi1 Zfx Amer1 Pin4 Ftx Magt1 Sh3bgrl Trmt2b Ribc1 Smc1a Sms Ap1s2 Tmsb4x Hccs Gm15818 Slco5a1 Efhc1 Dst Imp4 Vma22 Gm29453 Gm31812 Kctd18 Raph1
ENSMUSG00000102140 Tns1 Ttll4 Speg Acsl3 Utp14b Irs1 Psmd1 Ugt1a7c Ube2f Ilkap Gm28086 Pask Ppp1r7 ENSMUSG00000100247 Bcl2 Dsel Cfap221 Cd55 ENSMUSG00000085526 Mapkapk2 Rab29 Dennd1b Glrx2 Gm9687
Edem3 2810414N06Rik Smg7 C230024C17Rik Qsox1 Dnm3 ENSMUSG00000066752 Ccdc181 Adcy10 ENSMUSG00000103242 Gm6345 Klhdc9 Sdccag8 Psen2 Lin9 Aida Brox Vash2 Traf5 Gm26879 Plxna2 A330023F24Rik Mtrf1l Nup43 Tab2
Utrn Hivep2 Gm48546 Rnf146 Gm30698 Gm47693 Rwdd1 ENSMUSG00000090708 Mtres1 Gm47641 Lrrc20 Specc1l Gstt2 Prmt2 Mcm3ap Ybey Slc19a1 Trpm2 Ptbp1 E130317F20Rik Arhgap45 Adat3 Scamp4 Matk Fzr1
Tle5 Uqcc6 Glt8d2 Hcfc2 Rtcb Hsp90b1 Ttc41 ENSMUSG00000092686 Ikbip Apaf1 Gm32468 Mir7688 5730420D15Rik ENSMUSG00000094523 Zdhhc17 Phlda1 Glipr1 Atxn7l3b ENSMUSG00000097185 Lgr5 Frs2 Mdm2 Llph Slc16a7 Stat2
ENSMUSG00000088393 Zc3h10 Dgka Bloc1s1 Gm31793 Patz1 4921536K21Rik Dusp18 Gas2l1 Tns3 Upp1 Zpbp Wdpcp Ehbp1 Gm12094 ENSMUSG00000085772 Nprl3 Mir103-1 Mat2b Pwwp2a P4ha2 Cdc42se2 Hint1 Galnt10 Trim11
2310058D17Rik Llgl1 Trim16 Hs3st3b1 Stx8 Cfap52 Rangrf Slc16a13 Derl2 Mis12 Mnt Tsr1 Vps53 Abr Myo18a Nek8 Tlcd1 Tmem97 Lgals9 ENSMUSG00000070354 Evi2a Slfn5 Slfn8 Ddx52 Dhrs11
4930502E09Rik Gm11479 Dgke B230206L02Rik Acsf2 Zfp652os Igfbp4 Smarce1 Hap1 Nt5c3b Ghdc Retreg3 Tubg1 Ifi35 ENSMUSG00000064702 ENSMUSG00000065944 ENSMUSG00000099681 Fads6 Nup85 Mif4gd Tmem94 Tsen54 Syngr2 Gm20708 Socs3
ENSMUSG00000085548 Rnf213 Bahcc1 Actg1 Faap100 Rab10 Ubxn2a Rdh14 Nbas Gm22748 Rsad2 Hbp1 Ccdc71l Crppa ENSMUSG00000091007 Gm18939 Brms1l Klhdc1 Tmx1 Pcnx4 Dhrs7 ENSMUSG00000112545 Exd2 Sipa1l1 Dcaf4
Dnal1 Ttc8 Rin3 Ddx24 Serpina6 Dicer1 Gm48248 A530016L24Rik Rapgef5 Gm47450 Sugct Elmo1 Cdkal1 ENSMUSG00000056257 Foxc1 Tubb2b Gm15908 Pxdc1 Nrn1 ENSMUSG00000114525 Gm48056 Rps17-ps1 ENSMUSG00000114247 Edn1 Gm47683
Id4 Fbxw17 Gm32834 F12 Txndc15 Smad5 ENSMUSG00000098328 ENSMUSG00000098614 ENSMUSG00000098732 Qng1 Golm1 Dapk1 Gm47586 Ercc6l2 9330111N05Rik Gm4211 Polr3g Mblac2 Vcan Ssbp2 Tent2 Dmgdh Bhmt2 Lhfpl2 Wdr41
Foxd1 Erbin Slc38a9 Thrb Vdac2 Prkcd Arhgap22 Gm15601 Lgals3 Rem2 Ajuba Ap1g2 Tgm1 Sdr39u1 Cpap Zmym2 Micu2 ENSMUSG00000097303 Nup58 Kpna3 Adra1a Bin3 9930012K11Rik Itm2b Med4
Htr2a Lcp1 Rgcc Mir5130 Kctd12 Mycbp2 Dnajc3 Mbnl2 Dnajc21 Gm5468 Myo10 Gm8705 Eif3e Deptor Exosc4 Kifc2 Myh9 Ift27 Gm49694 Rac2 Kdelr3 Rbx1 Cenpm Tspo Parvb
Ttc38 Mapk11 Ppp6r2 Arsa Rabl2 Cpne8 Pus7l Irak4 Slc38a1 Snora2b Spmip11 Rnd1 Drc2 Tuba1c I730030J21Rik Fignl2 Hmox2 Rogdi Eef2kmt Mir484 Cebpd Fgd4 Ube2l3 Snap29 Pi4ka
Scarf2 Eif2b5 Thpo Liph Hes1 Dlg1 Pigz Gm49731 Ubxn7 Tnk2 Lrch3 Timmdc1 Poglut1 4932412D23Rik Gramd1c Senp7 Dcbld2 ENSMUSG00000086827 Cpox Chmp2b Gbe1 Gm11146 Eva1c Il10rb Cbr1
Ripk4 Tiam2 Rsph3b Gm49719 Airn Acat2 Zfp160 Zfp52 9330136K24Rik Zfp943 Zfp942 Prss22 Tedc2 Rps2 Snora64 Snora78 ENSMUSG00000090101 Wdr24 Pgap6 Luc7l Bnip1 Zbtb9 Gm50253 Rps10 ENSMUSG00000087387
Gm49804 Pim1 Rsph1 Pglyrp2 Cd320 H2-Eb1 ENSMUSG00000092415 ENSMUSG00000083522 Zbtb12 Msh5 Mir6973a H2-T24 ENSMUSG00000092366 Supt3 Nfkbie Slc29a1 Mrpl14 Tmem63b Mrps18a Mad2l1bp Cul7 Zfp959 Plin4 Plin3 Kdm4b
Ankrd12 Ndufv2 Gm20703 Myl12a Gm49909 Lpin2 Ttc27 Gm50020 Gm17315 Galm Dhx57 Morn2 Msh6 Fbxo11 Mtpap Gm34804 Ccny B4galt6 Slc39a6 Elp2 Apc Reep5 Cdc25c ENSMUSG00000097755 Snhg4
Pcdhgc4 Commd10 ENSMUSG00000117588 Isoc1 Smim3 Pcyox1l Grpel2 1500015A07Rik Cidea B430212C06Rik Smad4 Gm17943 Elac1 Dym Smad7 Gm20544 Katnal2 Gm30889 Cdk2ap2 ENSMUSG00000117718 Pcx Ap5b1 ENSMUSG00000098462 Capn1 Rps6ka4
Otub1 Plaat3 Snora57 1810009A15Rik Mir5136 Gm49416 Mta2 Gm50345 Fads3 ENSMUSG00000118330 Vps37c Rfk Fxn Cd274 Sgms1 Ppp1r3c Blnk Frat1 Bloc1s2 Scd2 Scd1 Oga Gsto2 Casp7 Trub1
Rab11fip2 ENSMUSG00000091378 ENSMUSG00000086430 Celf2 Gm37851 Il1rn Dph7 Paxx Camsap1 Inpp5e Olfm1 Gtf3c5 Zdhhc12 Dnm1 Garnl3 Traf1 Gsn Glt6d2 Zbtb6 Zeb2os Rbms1 Dhrs9 Gorasp2 Gm26558 Pdk1
Sp3 Ola1 Gpr155 ENSMUSG00000087176 Wipf1 Ift70a1 Zfp385b Nup35 Gm13684 Ambra1 Pex16 Api5 Cd44 Fbxo3 4931422A03Rik Them7 Lgr4 Gpr176 Gm28042 ENSMUSG00000087458 Jmjd7 Vps39 Shf Secisbp2l Blvra
Snrnp200 1810024B03Rik Dusp2 Zfp661 Anapc1 Ubox5 Fastkd5 Atrn ENSMUSG00000085566 Spef1 Cdc25b Gm14052 Shld1 Polr3f Dzank1 Foxa2 Rbck1 Tpx2 Pofut1 Plagl2 1700003F12Rik Dynlrb1 Acss2 Procr Norad
Ndrg3 Samhd1 Ppp1r16b Mafb Pkig Acot8 Zswim3 Ctsa Neurl2 Prelid3b Gm14326 Osbpl2 Mrgbp Dido1 Zc2hc1a Lrrcc1 Ca13 Eif5a2 1700112D23Rik 1700017G19Rik Abhd18 6430590A07Rik ENSMUSG00000105297 Ndufc1 Setd7
Gm30074 Gm37170 Rfxap Miso1 ENSMUSG00000103620 Lxn Mrpl24 Mef2d Glmp Mtx1 Gm15417 Npr1 Cgn Ecm1 Sf3b4 ENSMUSG00000097204 Gm20632 Gm42743 Gm20628 H2bc18 ENSMUSG00000087610 Pex11b Gm42957 Gm15986 Rsbn1
Gstm2 Gstm4 Amigo1 ENSMUSG00000105509 Rnpc3 Tlcd4 F3 Gm43823 Abcd3 Dnttip2 Gm25501 Pla2g12a ENSMUSG00000048652 Pigk Gm40182 Wls Ubxn2b Ripk2 Bag1 Chmp5 Nol6 Rpp25l Sigmar1 Stra6l Tgfbr1
Lexis1 ENSMUSG00000083735 Tmem38b E130308A19Rik Snx30 Zfp37 ENSMUSG00000088367 Mpdz 9530080O11Rik Foxd3 0610043K17Rik E130102H24Rik Slc35d1 Pcsk9 Pars2 Gpx7 Ttc39a Ttc39aos1 Tal1 Eri3 Kdm4a Hyi ENSMUSG00000086153 Ppie Tmem35b
ENSMUSG00000087575 Hdac1 ENSMUSG00000073753 1700003M07Rik Ythdf2 Ppp1r8 Stx12 Fgr Arid1a Mir700 Rcan3 Srsf10 ENSMUSG00000059291 Szrd1 ENSMUSG00000048406 Miip Fv1 Cenps Lrrc47 Tprg1l Agrn Steap2 Rundc3b Rint1 Slc35f6
Mir5625 Agbl5 Cgref1 Gm9924 Slc4a1ap Supt7l Ctbp1 Slc2a9 Zcchc4 Smim20 Pgcka1 Gm43837 Tmem156 Ube2k Pds5a Gnpda2 Gm43717 Cep135 Rest Gm24524 Cxcl10 Septin11 Gm43173 Ccng2 Gm42604
Anxa3 Hsd17b13 ENSMUSG00000072762 Zfp932 ENSMUSG00000097863 Sgsm1 Usp30 Alkbh2 Myo1h 2210016L21Rik Srsf9 Pxn Bicdl1 Fbxo21 ENSMUSG00000088085 Fbxw8 Trafd1 Gm42020 Acad10 Brap Tctn1 Camkk2 Gm43684 Kmt5a Nsun5
Por Sh2b2 Cux1 ENSMUSG00000029720 Fbxo24 Lrch4 Zfp113 Micall2 Mrm2 Nudt1 Cyth3 Bri3 Arpc1a Tmem168 Gm15473 ENSMUSG00000098767 Nrf1 Cep41 Bpgm Fmc1 Slc37a3 Spmip4 Hoxa4 Hoxa5 Znrf2
Herc3 Mrpl35 Polr1a Ptcd3 ENSMUSG00000108371 Sh2d6 ENSMUSG00000079511 Ccdc142 Dctn1 Zfp638 Gfpt1 Eefsec ENSMUSG00000107561 Tpra1 Slc41a3 Slc6a6 ENSMUSG00000108574 Gm44065 Tmf1 Mitf Foxp1 Efcab12 Aicda ENSMUSG00000065765 Ltbr
Rhno1 Clec2d Olr1 Gm17089 Emp1 Eps8 Etfrf1 Dnai7 Ccdc91 ENSMUSG00000072660 Etfbkmt Ndufa3 Cnot3 ENSMUSG00000085039 Ttyh1 ENSMUSG00000109594 Zfp128 Mzf1 Lig1 Zswim9 Bbc3 Ppp5c Mypop Dmwd Six5
Gm44698 Zfp59 Zfp780b Zfp260 Lin37 Hamp Hpn Gpi1 Gpatch1 Gm44573 AW146154 Gm20449 2610021A01Rik Zfp819 Gm14377 Abhd2 ENSMUSG00000108387 Furin Gm22177 Ctsc Gm44861 Gm45319 Ipo7 Mical2 Nucb2
Cln3 Taok2 Gm21984 ENSMUSG00000108760 Orai3 Wdr11 Htra1 2310057M21Rik Edrf1 Ptpre Mki67 Spef1l Urah Gm45785 Mir210 Lsp1 LTO1 Bc1 ENSMUSG00000040467 Mcf2l Cdc16 Atp7b Alg11 Tm2d2 ENSMUSG00000110148
Nsd3 Rnf170 Hook3 Gm45692 Zfp703 Pofut3 Gm45817 Mfhas1 Micu3 Cpe Gm32568 Psd3 Lpl Slc18a1 Gm10033 Tmem161a Klf2 Large1 Tmem184c Lsm6 Otud4 ENSMUSG00000094594 Tbc1d9 ENSMUSG00000074228 Misp3
Mir1199 Gadd45gip1 Adcy7 Gm31036 Tk2 Ciao2b Enkd1 4933405L10Rik Dpep2 Terf2 Mir7075 Nob1 Wwp2 Dhodh Zfp612 Sdr42e1 Mlycd Usp10 ENSMUSG00000092329 ENSMUSG00000110631 Trappc2l Galns Chmp1a Spata33 Cog2
2310022B05Rik Gm32856 Gm10722 Mir101c Yap1 Gm45494 Arhgap42 Rp9 ENSMUSG00000111673 Fli1 Ets1 St3gal4 ENSMUSG00000066771 Slc37a2 Gm48081 Nlrx1 Rexo2 Zbtb16 Mir34b Mir34c Etfa Gm47175 Prmt2ip Gm47271 Pkm
Pias1 Aagab Iqch Hacd3 Bnip2 Gm28731 Aqp9 Tcf12 Rfx7 Rab27a Eef1a1 Ibtk ENSMUSG00000103715 9330159M07Rik Gm26611 Zbtb38 Faim Dnajc13 Atp2c1 Ppm1m Hyal1 Ip6k2 Nme6 ENSMUSG00000070282 Smarcc1
Cnot10 Dync1li1 Eif1b D830035M03Rik Gm47136 Uba1 Lamp2 Enox2 Rap2c Zfp449 Ints6l F9 Cetn2 Nsdhl F8a Foxo4 Rtl5 Hdac8 Nap1l2 Rlim Nap1l3 Ctps2 Fancb Mospd2 Tceanc
Gm15261 Gm15246 Mid1 Ppp1r42 ENSMUSG00000095780 Terf1 ENSMUSG00000101223 Fam168b Hs6st1 Sema4c ENSMUSG00000087589 Mgat4a Creg2 1700066B17Rik Map4k4 Gm28151 Stat4 Pgap1 Bzw1 Cdk15 Cd28 ENSMUSG00000086836 Lancl1 Gm37931 Cyp27a1
Ptprn Ap1s3 Gm6189 Dock10 Slc16a14 Sp140 A630001G21Rik Mir8096 9930111H07Rik Gm28100 Gm19582 ENSMUSG00000088371 Scly Asb1 Sned1 Farp2 St8sia4 Serpinb8 Tsn Gm29454 Ddx18 Il10 Ctse Rab7b Klhdc8a
F730311O21Rik Tmcc2 Gm37368 Ptprv Rnpep Inava Ptprc Gm37045 B3galt2 Rgs1 ENSMUSG00000077516 Ncf2 ENSMUSG00000079138 Cryzl2 Scyl3 ENSMUSG00000103383 Pou2f1 Gm26665 Uck2 ENSMUSG00000102909 Nuf2 Fcrlb Fcgr2b Fcgr4 Usp21
Arhgap30 Usf1 Cd244a Slamf7 Gm37145 Slamf9 Igsf9 ENSMUSG00000104351 Cfap45 Ifi207 Zbtb18 ENSMUSG00000101746 Coq8a ENSMUSG00000104520 Gm37033 Parp1 ENSMUSG00000085563 ENSMUSG00000089429 Lbr 1700047M11Rik Capn2 Gm38358 Mtarc1 Iars2 Gm37785
Prox1 Prox1os Pacc1 Nek2 Gm38037 Slc30a1 1700034H15Rik ENSMUSG00000094131 Irf6 Gm38036 Abracl Arfgef3 Gm32926 Rps2-ps3 Sgk1 ENSMUSG00000097705 Vnn3 Enpp1 Med23 Mir6905 Calhm6 Hdac2 ENSMUSG00000097742 Slc60a2b ENSMUSG00000097890
ENSMUSG00000111131 Scml4 ENSMUSG00000111171 Crybg1 ENSMUSG00000075162 Gm48065 Gm49339 Lilrb4b Lilrb4a Pla2g12b Chst3 Unc5b Pald1 Aifm2 Srgn 1110002J07Rik Gm31763 Zfp365 ENSMUSG00000052426 Ddt Gm5134 Pcbp3 Col18a1 Itgb2 ENSMUSG00000112433
ENSMUSG00000112623 Tpgs1 Rnf126 Wdr18 2310011J03Rik Mob3a Izumo4 Pip5k1c ENSMUSG00000090230 Chst11 Igf1 Nup37 Parpbp Gm17745 ENSMUSG00000090665 Pawr Gm48851 Lyz2 Slc35e3 Dyrk2 Gm33677 ENSMUSG00000112539 Gm35696 Gm30539 Inhbe
ENSMUSG00000086499 Rdh16 Il23a Gm23241 Erbb3 Eif4enif1 Limk2 Inpp5j Sf3a1 Ccdc157 Gm11956 Osm Zmat5 Uqcr10 H2az2 ENSMUSG00000084280 Ccm2 Nacad Ddc Plek Ugp2 Gm12043 Otx1 Bcl11a Vrk2
ENSMUSG00000068314 Cfap36 Ccdc88a Fbxw11 Dock2 Pttg1 Havcr2 Trim7 Gm16170 Mapk9 Gm12195 Hnrnpab Slc22a5 ENSMUSG00000082380 Slc36a2 Slc36a1 G3bp1 Gemin5 Drg2 Grap Tmem220 Sat2 Cd68 Chrnb1 Kctd11
Scimp Spns3 Mettl16 Srr Smg6 Nxn ENSMUSG00000024205 Phf12 Dhrs13 Dhrs13os Rpl23a ENSMUSG00000065676 Nos2 ENSMUSG00000085941 Evi2b Rab11fip4os1 Rab11fip4os2 Mir193a Ccl2 Nle1 Slfn3 Ccl3 Ccl4 Wfdc17 Myo19
Pigw Pctp Gm11541 Gm11534 Hoxb4 Snx11 Pcgf2 Spmap1 Lasp1 Arl5c Med1 Med24 Wipf2 Krt10 Gm12348 Klhl10 Kcnh4 Psmc3ip G6pc1 Gm52986 Aarsd1 Rpl27 4930417O22Rik Nags ENSMUSG00000087339
Hrob Gpatch8 Dcakd Spata32 ENSMUSG00000106014 Limd2 ENSMUSG00000075480 Strada Smarcd2 Tex2 Pecam1 Milr1 1810010H24Rik Mir6932 ENSMUSG00000045065 1700092K14Rik Dnai2 Cd300lb Cd300ld Cd300ld3 Cd300lf Rab37 Unc13d Snhg16 Snord1c
Ccdc40 Tbc1d16 Chmp6 Slc25a10 ENSMUSG00000086929 P4hb Dtnb Dnmt3aos Sf3b6 Pum2 Pdia6 ENSMUSG00000113669 Gm47713 Rps7 Sh3yl1 Acp1 Slc25a21 Mipol1 Prps1l3 Gm527 Sav1 ENSMUSG00000112950 Gm46355 ENSMUSG00000113707 Gpr135
Prkch Plekhg3 Mir5135 Rab15 Max Fut8 ENSMUSG00000112150 Tmem229b Actn1 Gm49654 Gm48242 Dpf3 Gm47943 Ptgr2 Fam161b Coq6 Gm47817 ENSMUSG00000091942 Angel1 Sptlc2 Tshr Gpr65 Kcnk10 Gm48381 Gm48771
Gm25203 Ifi27 Serpina11 Gsc ENSMUSG00000114826 Eif5 Atp5mj Gpr132 Gm47474 ENSMUSG00000113830 Nudt14 ENSMUSG00000097476 Crip2 ENSMUSG00000101814 Itgb8 Aoah H4c17 ENSMUSG00000105256 Gm11290 H2bc12 H2ac12 ENSMUSG00000104608 Hfe Gm11338 H3c1
Slc17a2 Ripor2 ENSMUSG00000113216 Sox4 Ripk1 Gm17083 Gm47065 Gm47150 Rpp40 Gm48746 Ly86 Gm47754 ENSMUSG00000114828 Txndc5 Nedd9 Mcur1 Jarid2 4930471G24Rik Fgd3 Gm37872 ENSMUSG00000113399 4833439L19Rik Arl10 Uimc1 Fgfr4
Ddx41 ENSMUSG00000114633 Gm25148 Tifab Slc25a48 Platr25 1810034E14Rik Prxl2c Zfp708 Rhobtb3 Mctp1 Mef2c Rps23 Arsb Gm47210 Poc5 2310020H05Rik Ercc8 Ndufaf2 Gpbp1 Ncf2-rs Il6st Snx18 Arl15 Mocs2
Nim1k ENSMUSG00000114369 Pxk ENSMUSG00000114586 Gm21738 Gng2 Kcnk5 Gm47921 Ppif Dennd6a Hesx1 Arhgef3 ENSMUSG00000093034 Ccdc66 Uqcc5 Capn7 Gm48914 Ccser2 Fermt2 Cnih1 Gm48933 Gm49004 Gm49038 Homez Ppp1r3e
ENSMUSG00000100162 Pck2 ENSMUSG00000101797 Gata4 Gm26225 ENSMUSG00000114618 Mir6539 R3hcc1 Ppp3cc Dok2 Gm49293 Cysltr2 Esd Lrch1 Gm49001 Klf5 ENSMUSG00000088971 Gm34589 Gm34643 ENSMUSG00000114980 Ubac2 ENSMUSG00000102112 Pcca Selenop ENSMUSG00000114998
ENSMUSG00000088749 Osmr Nipbl Gm48996 ENSMUSG00000115641 Trio Stk3 Fbxo43 ENSMUSG00000115547 ENSMUSG00000115230 Gm49254 Dscc1 ENSMUSG00000115200 Tmem65 Gm19510 Myc St3gal1 Mroh1 Hsf1 Bop1 Fbxl6 Slc52a2 Tonsl Zfp7 Gm49527
Tst Mpst Sh3bp1 Gm10863 Gm49406 Ep300 ENSMUSG00000080527 ENSMUSG00000103520 Csdc2 Naga Ndufa6 Tcf20 Nfam1 ENSMUSG00000115925 Gm49539 Gtse1 Trmu Gm49548 Abcd2 Slc2a13 ENSMUSG00000097643 Pced1b Asb8 Gm34152 Tuba1b
Tuba1a Gm49450 Bin2 Atg101 Spryd3 Slc61a1 D930007P13Rik Gpr84 Itga5 Pde1b Nmral1 Gm15835 Nudt16l1 Gm16861 ENSMUSG00000087168 Gm25805 Emp2 ENSMUSG00000093897 Dnm1l Ccdc116 Ydjc Gm49684 Hira Mrpl40 A930003A15Rik
ENSMUSG00000099233 Gm49598 Klhl6 Gm15651 Rtp4 A230028O05Rik Ccdc50 Mb21d2 Gm26569 Nrros Rubcn Parp9 Dtx3l Hcls1 Pla1a B4galt4 Cd200r4 Gm15591 Cd47 Alcam Filip1l Pros1 Samsn1 Scaf4 ENSMUSG00000116582
ENSMUSG00000085337 Gm49723 Morc3 Gm49617 Gm48978 Igf2r ENSMUSG00000089525 Gm7177 Lix1 Zfp995 Zfp946 9530082P21Rik Eci1 Gm50026 Mettl26 Decr2 Gm50274 Bltp3a Anks1 Def6 Gm49874 Pi16 Gm26885 Gm50019 Zfp414
Zbtb22 ENSMUSG00000092512 AA388235 Pbx2 Snord52 Ly6g6e H2-Q10 ENSMUSG00000092219 Tubb5 H2-T13 2410017I17Rik H2-T7 AI661453 Cimip3 Frs3 Gm21981 Trem3 Kat2b Ebi3 Slc25a23 Dennd1c Vav1 Gm17133 Dreh Ptprm
Gm41611 Slc30a6 Nlrc4 Rasgrp3 Eif2ak2 Cdkl4 Mta3 Gm19696 Plekhh2 Abcg8 Abcg5 Foxn2 Rab18 Gprasp3 Gm50063 Impact Rnf125 Nol4 Ercc3 Lrrtm2 Matr3 Prob1 Gnpda1 Fgf1 Gm31019
Kcnn2 ENSMUSG00000118074 ENSMUSG00000088804 Dmxl1 Chsy3 Camk2a Fech Malt1 Pias2 F830208F22Rik Gal Ndufs8 Gm50327 Mir6985 Ctsf Tmem151a Rab1b Gm31166 Gm50151 Ccdc88b Fermt3 Gm25894 4930524O05Rik Cd5 A430093F15Rik
Slc15a3 ENSMUSG00000118027 Ms4a1 Ms4a6b ENSMUSG00000100529 Tle4 Gna14 Gcnt1 ENSMUSG00000118047 Gda D930032P07Rik 9130016M20Rik Sgms1os1 Pten Rnls Lipn Fas Lipa Gm47735 Fra10ac1 Zdhhc16 Exosc1 Marveld1 Cpn1 Gm50334
Btrc ENSMUSG00000114673 Poll Dpcd Hps6 As3mt 4833407H14Rik Habp2 Atrnl1 Dclre1c Gm23691 Phyh ENSMUSG00000087485 ENSMUSG00000025783 Gm13261 Gm37520 Etl4 Psd4 Arrdc1 Ajm1 Gpsm1 Card9 Snora17 Rexo4 Adamts13
Cacfd1 Ralgds 1700001O22Rik Ciz1 Cntrl Ptgs1 Gm25081 Rpl35 Kynu Qtman Gm13481 Orc4 Mbd5 Epc2 Nmi Cytip Acvr1 Galnt3 Gm28638 Hat1 Dlx2 Cerkl Gm13686 Itgav Tfpi
Ube2l6 Spi1 ENSMUSG00000085261 ENSMUSG00000085110 Prrg4 Lpcat4 G630016G05Rik ENSMUSG00000086328 Gm13986 Pak6 Gchfr Rpap1 Zscan29 Ell3 Wdr76 Mfap1a Slc28a2 Sema6d Myef2 Eid1 Atp8b4 Astl Bcl2l11 ENSMUSG00000103532 ENSMUSG00000081888
Rnf24 AU019990 Gm38455 Ndufaf5 Esf1 Rbbp9 Gm14120 Zfp937 Zfp442 Nanp Scrt2 Hck Tspyl3 Cdk5rap1 Snta1 Src Ctnnbl1 Gm14221 Lpin3 Ywhab Slpi Cd40 Trp53rka Gm11475 ENSMUSG00000085914
Gm20431 Peds1 ENSMUSG00000092849 ENSMUSG00000087382 Lsm14b Ppdpf Fndc11 Rtel1 Zbtb46 Zfp512b Rgs19 Polr3k ENSMUSG00000088004 Fabp4 Gm30667 Gyg1 Tbl1xr1 Nceh1 Tnfsf10 ENSMUSG00000065361 ENSMUSG00000102505 Gpr160 ENSMUSG00000102715 Naa15 ENSMUSG00000104166
Dclk1 Tm4sf4 Wwtr1 Selenot ENSMUSG00000036381 P2ry12 Serpini1 Pdcd10 ENSMUSG00000087902 Lrba Fcrl1 ENSMUSG00000104333 Mir92b Gatad2b ENSMUSG00000105350 Pi4kb ENSMUSG00000084846 Ctsk Ctss Hmgb1-ps5 Mrps21 C920021L13Rik Otud7b H3c15 H2ac18
Gm20634 ENSMUSG00000105610 H3c13 Gm43073 Gm43121 Gm15471 Phtf1 Phtf1os ENSMUSG00000104835 I830077J02Rik 2010016I18Rik Gm43070 Cd53 Eeig2 Dbt Gclm Fnbp1l Gm43568 Gm43351 Gm9408 Tspan5 Gbp2 Gm24728 Mcoln2 4930555A03Rik
ENSMUSG00000085295 ENSMUSG00000085027 Rbm12b1 Parail Wwp1 ENSMUSG00000081592 ENSMUSG00000082649 Cd72 Gba2 Rgp1 Gne Fbxo10 Aldh1b1 Ccdc180 Anp32b Baat n-R5s185 Txn1 Mir3095 ENSMUSG00000083979 Rgs3 Ptprd Plin2 Dennd4c Mtap
Hook1 Ube2u Acot11 Slc1a7 ENSMUSG00000085256 Ccdc163 Mmachc ENSMUSG00000094405 Gm12862 Zfp691 Ybx1 Gm37817 Ppcs Zmynd12 Scmh1 Mycbp Utp11 Csf3r Ago1 Zmym1 Rbbp4 Zbtb8os Tmem39b Trnau1ap Hmgn2
Ubxn11 Runx3 ENSMUSG00000086884 Pnrc2 Zfp46 C1qb C1qc C1qa Ddost Camk2n1 Pla2g2e Otud3 Akr7a5 Slc66a1 Gm13031 Ctrc 4930455G09Rik Pex14 Gm23405 Wrap73 Prxl2b Plch2 Fndc10 Acap3 Pusl1
Gm42686 Hgf Mir671 Ost4 Gm43660 AI839979 Mrpl33 Yes1 ENSMUSG00000107277 Slbp ENSMUSG00000106834 Slc75a1 Gm7854 Ccdc149 Rbpj Rell1 C030018K13Rik Gm43628 Klb Rhoh Gm43323 Gm43790 4930425K10Rik Nfxl1 Gm43499
Gm42572 Fryl ENSMUSG00000107061 ENSMUSG00000106783 Ugt2b1 Gm43368 Grsf1 Dck Sowahb ENSMUSG00000045238 Hpse Cds1 ENSMUSG00000097877 Spp1 Gm42793 Gbp9 ENSMUSG00000106438 Zfp326 ENSMUSG00000099061 Gm29464 Cdc7 Gm22557 Gm43592 ENSMUSG00000072769 Zfp1007
Pole Pus1 Gm42778 Ccdc121rt3 ENSMUSG00000085713 Selplg Gm17122 Coro1c Taok3 Wsb2 Vps29 Rad9b Fam216a Gpn3 Anapc7 P2rx7 4932422M17Rik Aacs Mmp17 Gtf2i Clip2 Lat2 Limk1 9030607J07Rik Gm42731
Ccl24 Ap1s1 Slc12a9 Pilra Adap1 C130050O18Rik Mad1l1 Iqce Amz1 ENSMUSG00000093344 Radil Gm43378 Baiap2l1 Dmrt1i Zkscan5 Mtif3 Flt3 D5Ertd605e Gm15409 ENSMUSG00000108207 N4bp2l1 ENSMUSG00000097321 Slc25a13 Coxfa4 Thsd7a
Tfec Met Aass Arf5 Tnpo3 Chchd3 Exoc4 Ift56 8030453O22Rik Adck2 Mrps33 Trbv10 2010310C07Rik Zfp775 Gpnmb Hoxa3 Gm28308 ENSMUSG00000081872 Lsm5 Hpgds Tnip3 Il12rb2 Gm42889 Tacstd2 Chmp3
ENSMUSG00000107406 Gm44202 Gm17034 Aup1 Htra2 Paip2b Rab11fip5 Gm44292 Anxa4 Aak1 2610306M01Rik Nfu1 Arhgap25 Abtb1 Klf15 ENSMUSG00000089781 Mrps25 Arl6ip5 ENSMUSG00000108185 ENSMUSG00000088699 Rybp Shq1 Ppp4r2 Gm44439 Gm26982
Gm15083 Dcp1b Wnt5b Gm15856 M6pr Slc2a3 C3ar1 Clec4d Clec4e Gpr162 Tapbpl Akap3 Gm44182 Ybx3 Gm43982 Fam234b ENSMUSG00000107802 Irag2 Gm43909 Tm7sf3 Bicd1 Gm21814 Mir295 Mir294 Mir291b
Mir293 Pira12 Lilra6 Gm15931 Gm15494 Dnaaf3 Isoc2b Isoc2a Ssc5d Sbk2 Zfp667 Zfp583 Zfp78 Zfp773 ENSMUSG00000098900 ENSMUSG00000110105 Zfp329 Bicra Inafm1 Mill2 Mark4 Gm45167 Kcnn4 Pou2f2 Bckdha
Exosc5 Hipk4 Sirt2 Nfkbib Ech1 Spint2 Zfp82 E130208F15Rik Tyrobp Lsm14a ENSMUSG00000108732 Gm45096 Cd33 Zfp175 Gm44818 Klk1b7-ps Klk1b11 Gm45135 Klk1b12-ps Napsa Med25 Gm45713 Flt3l Bcat2 ENSMUSG00000110357
ENSMUSG00000003271 ENSMUSG00000109602 Gm45628 Gm45737 Uevld E2f8 Gm2788 ENSMUSG00000108950 Fancf Tjp1 1810008I18Rik ENSMUSG00000069196 Fanci Kif7 Gm10160 Myo7a Capn5 Gm44507 Pold3 Fam168a P2ry6 Arap1 Art5 Trim68 Trim12a
Gm15133 Hpx ENSMUSG00000081911 Swap70 Ampd3 Eif4g2 Smg1 4930583K01Rik ENSMUSG00000053081 Usp31 Apobr Mapk3 Gm57854 ENSMUSG00000064429 Dctpp1 Zfp768 Zfp689 B130055M24Rik Bcl7c Fus Itgax Fgfr2 Chst15 Abraxas2 Ctbp2
5830432E09Rik Or13s1-ps1 Scgb1c1 C330022C24Rik Ifitm6 Gatd1 Gm14376 Cttn Insr Camsap3 Atp11a 1700029H14Rik Gm16350 Angpt2 Gm45555 Adam3 Tacc1 Thap1 ENSMUSG00000087981 Nrg1 Gm9951 Dctn6 Gm29243 Prag1 Gm38414
Msr1 Mtus1 Slc25a4 Cenpu Cdkn2aip Neil3 ENSMUSG00000110289 Galnt7 Zfp781a Cilp2 Homer3 Crtc1 Lrrc25 Mpv17l2 Kcnn1 ENSMUSG00000020887 Mir6769b Zfp709 Med26 ENSMUSG00000093276 Tom1 Gm45822 Inpp4b Scoc Mir27a
Mir24-2 Mir23a Gm26532 Mir3074-2 ENSMUSG00000003812 4921524J17Rik 1700051O22Rik Snx20 Cmtm3 Tradd Fbxl8 E2f4 Elmo3 Tppp3 Thap11 Nutf2 ENSMUSG00000110586 ENSMUSG00000054069 Utp4 Chtf8 Derpc Pkd1l3 Mir1957b Nudt7 Atmin
Gm20694 Taf1c Clmb ENSMUSG00000104484 Fbxo31 Coa6 Gm10720 Cfap300 Zfp560 ENSMUSG00000110910 Carm1 Zfp653 Gm16845 Gm49318 Gm16164 Gm48796 ENSMUSG00000111771 Gm27201 4930581F22Rik Hyls1 Pate2 Or8g2 Gramd1b Ubash3b ENSMUSG00000111167
Cbl C2cd2l Bcl9l Gm47230 Kmt2a ENSMUSG00000110773 Atp5mg Ttc12 Tex12 Rab39a Ube2q2 Man2c1 Man2c1os Csk Uchl4 Dis3l Gm17749 Ca12 Tpm1 Gm47047 Gm38111 Onecut1 Cd109 Gm37307 Tpbg
Pgm3 Cep162 Zfp949 9430037G07Rik Bcl2a1d Gm37560 Bcl2a1b Gm29094 Tmed3 Gm22717 Dipk2a ENSMUSG00000056418 ENSMUSG00000111258 Msl2 Trf ENSMUSG00000085168 Gm37563 Twf2 Tlr9 ENSMUSG00000102324 Gm20661 Gm4644 Kif9 Klhl18 Prss50
Bcl2a1c Gpd1l Stt3b 1700048O20Rik Gm49343 Pomgnt2 ENSMUSG00000111873 Tmem42 Gm9856 Gm49323 Ccr5 Clcn5 Usp27x Gm14379 Wdr45 Gm45208 Praf2 Tfe3 Akap17b Gm14549 C1galt1c1 Sash3 Ids Gm14846 Pls3
Gm14742 Tasl Arhgef9 Zc4h2 Mir223hg Ophn1 Slc16a2 Tlr13 Tent5d Tasl2 Cldn34c1 Btk Rnf128 Apex2 Fam120c A230072E10Rik Rragb Gm1720 Mrpl15 Adhfe1 Mybl1 Tram1 Rdh10 Stau2 Jph1
Gm38173 Bend6 Arid5a Kansl3 Cnnm4 Rnf149 ENSMUSG00000102985 Nck2 Stat1 Satb2 Sgo2a ENSMUSG00000089822 Gm20257 Casp8 Abi2 ENSMUSG00000098850 Snora41 Gm26457 ENSMUSG00000105060 Acadl ENSMUSG00000110712 Mir6353 Dis3l2 Gm15375 Gm15372
Gm38130 Agap1 Lrrfip1 Per2 Cops9 Ankmy1 Rnpepl1 5033417F24Rik Serpinb12 Tmem37 Gpr39 Mgat5 Gm37772 Gm37510 Gm28857 Dyrk3 Ikbke Gm37954 Nuak2 Plekha6 Gm1627 Ptpn7 Cfhr3 ENSMUSG00000087627 Rnf2
ENSMUSG00000100357 Niban1 Nmnat2 Cop1 Fmo4 Mettl18 Firrm Rcsd1 Gm16565 ENSMUSG00000102363 Gm37856 Tada1 ENSMUSG00000088246 Aim2 Ifi204 Mndal Ifi211 Ifi203 Opn3 Chml Gm31728 Degs1 Tlr5 Taf1a C130074G19Rik
Gm26169 Kctd3 Ptpn14 Rps6kc1 Rcor3 Iyd Plekhg1 Fbxo5 Lrp11 4930598N05Rik Stx11 Phactr2 ENSMUSG00000110938 Map7 Ccn2 Enpp3 Hddc2 Marcks Gm31992 ENSMUSG00000112212 Cep85l Mcu ENSMUSG00000071280 Pldi Tspan15
ENSMUSG00000088674 Dna2 Reep3 Arid5b Cdk1 Ube2d1 Gm48148 Polr2e Gm15124 Gm15123 Mex3d Mknk2 Nfic BC025920 ENSMUSG00000089451 Syn3 Cdk17 Snrpf 4933408J17Rik ENSMUSG00000112544 ENSMUSG00000112711 Gm4065 ENSMUSG00000112402 Gm48435 Rassf3
Gm36041 Gm47862 F420014N23Rik Mbd6 Arhgap9 Gm48815 Timeless Tmem198b Gm11945 Smtn Osbp2 Rnf215 Hus1 Cnrip1 Peli1 Commd1 Commd1b Hbq1a ENSMUSG00000092889 Cyfip2 Irgm1 Rnf130 N4bp3 D930048N14Rik Xtbd1
Irf1 Slc22a4 ENSMUSG00000086039 Slc36a1os Zfp867 4930412M03Rik Tnfrsf13b Epn2 Trpv2 Zfp286 Pik3r6 9130213A22Rik Tnfsfm13 Tnfsf12 Slc2a4 Acadvl Mgl2 Gm12311 C1qbp Txndc17 4933427D14Rik Gm57849 Tax1bp3 Emc6 Shpk
Serpinf1 Slc43a2 Ywhae AU040972 Crlf3 Ccl7 Ccl12 Slfn10 Wfdc18 Synrg Lhx1os Tubd1 Rps6kb1 ENSMUSG00000098641 ENSMUSG00000104896 ENSMUSG00000098925 ENSMUSG00000105115 Rnf43 Coil Tmem100 ENSMUSG00000087117 Gm11532 Scrn2 Kpnb1 Npepps
Gm11592 Plxdc1 Rdm1 ENSMUSG00000065767 ENSMUSG00000082706 Gm11714 Prkca Fam20a Cd300c2 Mrpl58 Trim80 Slc16a5 Sumo2 Prpsap1 Septin9 Tmc6 ENSMUSG00000088119 ENSMUSG00000093264 Mir6935 Arhgdia ENSMUSG00000102881 Dus1l Cybc1 Pfn4 Fam228b
